Organism: Saccharomyces cerevisiae S288C
Source: Gene Ontology annotations
Aspect: biological process
Evidence codes: IDA direct assay

Genes annotated directly (1):
- ESA1 (NuA4 histone acetyltransferase complex catalytic subunit ESA1): involved in, IDA PMID:29765047

GO term: positive regulation of triglyceride biosynthetic process
Any process that increases the rate, frequency, or extent of triglyceride biosynthesis. Triglyceride biosynthesis is the collection of chemical reactions and pathways resulting in the formation of triglyceride, any triester of glycerol.
Identifier: GO:0010867
Synonyms: positive regulation of triacylglycerol biosynthetic process
Parent terms: is a regulation of triglyceride biosynthetic process; is a positive regulation of lipid biosynthetic process; is a positive regulation of triglyceride metabolic process
Regulates: positively regulates triglyceride biosynthetic process
